PMC420513 F4
Homo sapiens, Enrichr library PFOCR Pathways 2023

Study: PMC420513
Set type: genes read from a pathway figure of a published paper
Resource: https://pfocr.wikipathways.org/

Genes (15):
CBFB, CD2, CD28, CD4, CD80, FYN, ICAM1, LAT, LCK, NAT9, NHERF1, PDCD1, PLCG1, RUNX1, SLC22A4
